# Golgi cisterna membrane

Organism: Homo sapiens
Source: Harmonizome dataset GO Cellular Component Annotations 2023
Set type: cellular component
Association: gene-cellular component associations from curated gene annotations
Measurement: association by literature curation

The lipid bilayer surrounding any of the thin, flattened compartments that form the central portion of the Golgi complex. (Gene Ontology, GO_0032580)

Genes (28):
- ATP2C1 (ATPase secretory pathway Ca2+ transporting 1)
- GOLGA2 (golgin A2)
- GOLGA6A (golgin A6 family member A)
- GOLGA6B (golgin A6 family member B)
- GOLGA6C (golgin A6 family member C)
- GOLGA8A (golgin A8 family member A)
- GOLGA8CP (golgin A8 family member C, pseudogene)
- GOLGA8DP (golgin A8 family member D, pseudogene)
- GOLGA8G (golgin A8 family member G)
- GOLGA8H (golgin A8 family member H)
- GOLGA8IP (golgin A8 family member I, pseudogene)
- GOLGA8J (golgin A8 family member J)
- GOLGA8K (golgin A8 family member K)
- GOLGA8M (golgin A8 family member M)
- GOLGA8N (golgin A8 family member N)
- GOLGA8O (golgin A8 family member O)
- GOLGA8Q (golgin A8 family member Q)
- GOLGA8S (golgin A8 family member S)
- GOLGA8T (golgin A8 family member T)
- GPHRA (golgi pH regulator A)
- GPHRB (golgi pH regulator B)
- NSG2 (neuronal vesicle trafficking associated 2)
- RAB21 (RAB21, member RAS oncogene family)
- SLC30A5 (solute carrier family 30 member 5)
- SLC30A7 (solute carrier family 30 member 7)
- ST3GAL1 (ST3 beta-galactoside alpha-2,3-sialyltransferase 1)
- TMEM115 (transmembrane protein 115)
- TMEM87A (transmembrane protein 87A)

Link: http://amigo.geneontology.org/amigo/term/GO:0032580
